RFX1 (regulatory factor X1) (part 2 of 3)
Homo sapiens, TFLink, small- and large-scale evidence

Targets, continued:
TEKT2, MRFAP1, FBXL17, SLC39A4, ABLIM3, GNG12, ASB7, COG1, MRPL10, MEGF8, HROB, CEP131, TOR1AIP2, DHX58, ECHDC1, SNX11, RAB5IF, TNNI3K, SMG7, PLAC9, PLOD3, DPF2, TMED1, C19orf47, TTC14,
MIDN, NAA60, CCDC39, NUMBL, TBC1D14, UBL3, VPS37D, ARHGEF1, EMC1, GRB10, EPDR1, SLAIN2, CAGE1, RNASEK, SEZ6L, EPC1, CLYBL, ZC3H12A, PLIN1, UBIAD1, IRF1, SF3A2, ST6GALNAC2, VDAC3, XBP1,
SLC16A3, PCNX3, ZNF580, PSMD10, DDIAS, AK9, ZNF625, ERICH6, PELP1, BMPER, UBE2N, PARK7, ALMS1, ABT1, ZFR, HOXA6, SUDS3, CD63, NSD3, ADSL, CDC50A, MANBAL, MYO15B, KIF16B, TMBIM4,
FSTL4, TENM2, MTERF4, IDI1, RPL18A, MRPL34, DDX41, PTPN13, ST7L, SCG5, PARP9, TWF1, MDH1B, IQCK, RIPK4, ASH2L, NLRP14, CFAP53, COPS4, VMA21, RNF168, CCDC146, GPR180, TRAPPC1, FAM135A,
EIF3M, TRMT5, UBAP1, PDLIM7, PPP1R10, LDLRAD4, RNPS1, ZNF292, STRADA, PCDHAC2, SFTPA2, ABCF1, C1orf74, AURKAIP1, MPPE1, SSR4, FAM135B, TTC8, TRIAP1, ZSCAN29, UBE2M, RNF182, NT5C, NKTR, MORF4L2,
NAGLU, ROPN1L, BECN1, PLCG2, PPP1R15B, NOC3L, CDCA5, DRC7, NOL6, UBXN1, ANKHD1, ALG3, ZNF273, RPS3A, LARS1, FBXO36, HSD17B4, AKIRIN1, ZNF680, PABPN1, RTN1, TMEM141, CC2D2A, ZNF277, STRIP1,
CREB1, KDM4D, TK2, NAV2, KDM2B, SEC14L1, SRSF4, RMI1, ACAA2, KCNA6, COP1, STT3B, RAD51D, TDP1, EIF3D, ATP5ME, ZNF202, TXNIP, NPC2, SRRD, CHD4, MAP2K7, TMEM53, H2BC26, RBM15,
SAGE1, PEX11G, ACADVL, RMP64, RPS27A, KIZ, KRT80, PMPCA, BRPF3, CEP19, ZEB1, CDHR3, NDUFB8, FAM222A, IL5RA, RFX3, PSMD4, ZNF865, HSD17B10, TSC22D2, THOP1, DLX4, RREB1, GEMIN2, MKNK2,
CCDC18, MYH15, TTLL4, TMEM131L, HMGCS1, FZD9, CFAP410, HSP90AB1, PTPRK, LRRC63, EMSY, AQP2, ARMC9, RABL2A, NASP, ERF, LRRC70, VPS8, AKAP9, INPP5F, ATP5MK, YWHAB, PEX14, BLOC1S2, NME7,
TCEA2, UTP23, OARD1, ARHGEF26, ODF1, NR1H3, PKN2, MS4A8, EXOSC9, MYADM, PRKAB1, FAM174A, ZNF133, ARMH1, KIAA1191, HIPK1, USP3, SHB, PNRC1, CLIC5, RABEP1, FGR, GPR107, GABPA, SNAPC2,
MAGEH1, PPP4R2, MGAT4B, RPL23, DYDC1, KDELR3, TCP11L1, ZNF75D, DPF3, LYRM1, PIP5K1A, UCP2, TAF6, IKBKB, NDUFA5, MAPK14, DNAJC18, SERTAD1, TOM1L2, DESI2, SPSB3, CREBRF, G2E3, PAQR8, MAN1B1,
SNRNP40, BRAP, ARIH2OS, LRRC9, MACROD2, MTR, USP18, TCTA, ORMDL1, DCAF15, LIPG, KDM1A, MME, ARL3, AAR2, BTBD7, CCDC42, ZBTB43, MED6, COL1A1, IL6ST, STAT1, SNRPB2, CLDN4, ACOT9,
MIS18A, LPIN3, TK1, ZNF354A, PAPOLG, ENTPD5, MDC1, SCAF1, USP38, UPF2, SRRT, TTC23, PARP6, PRDM1, OGDHL, ATP6V0A2, CRYZL1, UBB, MED18, ALDH9A1, NPW, OGT, KDM1B, MVK, TOLLIP,
DUSP23, CTCFL, USP42, ANAPC7, ASNSD1, PRKCH, DIPK2A, TMPPE, CLP1, ZNF143, ZFP91-CNTF, WAS, B3GALNT2, TTF1, C2CD4A, FBXW2, ATP6V1F, STAM2, SPAG5, LAMP1, CHM, RIC8A, NBEAL1, PMM2, GPAT3,
RFX4, C5orf34, TMEM38A, PRXL2B, STMN4, ELMO1, TMEM106C, DNAH11, XRCC2, RAB11FIP2, ARK2C, ADAP1, TTC21A, RAB37, RNF113A, WBP11, C6orf141, MBD4, NICOL1, ABITRAM, TMEM50B, CTR9, SERINC1, PPM1A, BAIAP2,
ZC2HC1A, EIF2AK3, SMPD4, RIIAD1, CSRNP3, NAGS, SUN1, RTTN, KIF11, ATP6V0E2, SYNRG, SASS6, TMEM14A, BTF3, UQCC2, ATAD3A, IER5L, LMNTD1, EN2, ACACB, MCF2L, PRADC1, PPP5D1P, STRN, SCYL3,
PUDP, GABRB3, TAGLN2, MRPS9, APBB2, SMPD2, RGS20, NUF2, CIITA, TIMM50, TMEM182, SAXO6, RHBDD2, ZNF765, GNG3, CHURC1, CLUH, MBD3, PTP4A3, LGR6, RRAGC, SLC10A2, SZRD1, RLIG1, BUD13,
MCM7, COXFA4, EEF1AKMT4, MED19, TBC1D8, CDK9, TMEM267, ZDHHC5, OSGIN2, TBCB, BCL2L1, CPT2, LAS1L, CCDC15, ATP1A1, CDH1, L3MBTL2, AK3, GALM, SMARCD2, ATP13A4, RNF38, THRB, XPC, RAD23B,
DCAF12, TMUB2, RBM41, CNOT12, FANCG, TM2D3, PROX1, CTDSPL2, CAST, RBCK1, MED25, COPA, TPM4, STK32C, DMAP1, RPP38, ALG5, BRSK2, JUNB, GPC1, TIMM13, UBE4A, CFAP144, DDX25, HARS1,
ZNF169, ACOT1, MCRS1, SAXO1, C12orf76, SYNJ1, NUDT2, ZBTB8A, RSU1, INPP5B, METTL25B, OR7C1, ATP10D, NHS, RUFY2, NUP50, PTTG1IP, ZFAT, TBX6, PPP2R5D, RFC4, ALG10, TSLIG1, CCDC175, PIERCE1,
PHTF2, MMP15, SPTY2D1, ALKBH5, AKIP1, PGK1, INTU, TMEM190, NOPCHAP1, GATAD1, BLOC1S1, NDUFV1, RCC1L, PDZD2, RDH14, ANAPC13, GTF2A2, ENTR1, ERAS, DOC2A, UBN1, ELMOD2, MAP3K19, RESF1, PLEKHG5,
NDUFAF3, HOMER2, ASAP1, CCDC191, DNAJC16, DOK1, NUCB1, SHANK2, RBM23, LYRM7, ZNF571, GALNT10, ITPKA, NOL4, PDP2, GALNS, SYNJ2BP, ABTB2, PTS, NAGA, DNAAF3, DHX36, PGAM5, POLR2K, ZNF691,
PEX12, AHCTF1, ATRAID, PAXX, FBXO24, TRIM66, SDHD, PBX4, IFT22, RRP9, EIF4G3, MED11, ELOB, ARSA, SELENOV, PREPL, TTC9C, AARS1, SKA3, CFAP20DC, CLASP1, PTGR1, NAPA, CDK5, MSANTD4,
RFX1, MYBPC1, DUSP12, UQCRC1, DOP1B, MTIF3, MACF1, ABCF3, NEMP1, ROGDI, WNT10B, UBE3D, TTC9B, WHAMM, S100A2, PLK2, DLC1, CYB561A3, PSMD9, SMARCA5, BRD7, XRCC4, SORT1, SSBP2, CALU,
BUB1, BORCS5, TIPARP, CDK13, NXT2, CMTR1, LRRC27, TAF2, CHP1, STX18, AKIRIN2, C22orf42, ADGRL1, NUP58, EAF1, POLH, PAK1IP1, PAK1, DCDC2B, RILPL2, PPP6R3, CFAP99, LRRC75B, CCDC138, STX5,
PRR15, FGGY, CREB3L4, TNPO2, PCDH1, TMEM120B, SPEF1, THAP7, JMJD8, TRIM28, WTAP, FKTN, TMEM132B, SLC43A2, CLDN9, MAPK7, CHD8, RPS7, RBM4, ETV4, GTSE1, FEM1A, PLXNC1, LETMD1, COLGALT1,
CUL7, GABARAP, OXSM, PET117, IKZF4, SRP9, SCAP, PHPT1, ZSCAN9, RDH13, PPAN, XKR9, INO80E, ALPK1, SUV39H1, CLK2, EIF2S2, CRIPAK, CERKL, RNF138, TTC29, MAP3K1, SGMS1, SREBF1, TRAF2,
TFEB, CLN8, PPARG, PIK3R2, BMAL1, ETFB, PPM1G, SENP2, ZFHX2, COG8, PKIB, MYO5B, WDTC1, LYPLAL1, DNPH1, SPINT1, YJU2B, BRAT1, MT1M, MAFG, MED8, THAP8, GPATCH2L, ZBTB45, BTBD9,
NTF3, MAPK6, TPM3, BLVRB, HERC3, KLHL5, RP2, ATP11A, CNBP, ARID3C, ACD, FABP3, C22orf15, U2AF1L4, STIM2, FBXL15, SCARB2, ZNHIT1, ALKBH1, ACSBG2, GINS4, NPRL3, UBE2B, CCNB1, SNAPC3,
CLPX, CCSER2, CWF19L2, PHACTR1, OTX1, CTNNB1, MIB1, PSMD12, SLC30A9, STK4, RAB40A, AMDHD1, PRR29, SAXO5, SEM1, AJM1, RXRB, HYLS1, NUP62CL, ATP9B, PSMA1, ACBD3, SLC27A3, DPM2, IFT74,
ARHGAP26, DIS3, MICOS10-NBL1, SEC63, CLBA1, SH3BP5, ARHGEF38, TTC32, EOLA1, PCNP, ZNF768, SACK1A, GDI1, ATG2B, NFATC1, HSPA13, SLC12A1, EMD, KBTBD2, ZNF491, AGBL3, RHEBL1, MINDY4, MTDH, RBM26,
MMACHC, BIN3, MED13, ITGB7, MRPS33, MUL1, TEKT1, MUC1, BTN2A2, AASS, MED9, MTMR10, ERCC8, PTPN12, MOGAT3, ASB8, JKAMP, FOXRED1, SLC10A3, ACAA1, VIRMA, ITGAE, TSPAN4, ZBED8L, WBP1L,
COPS7B, CWC25, PHTF1, ANKS1A, RPRD1B, DNAJB6, TPGS1, SLC2A8, TRIP4, VPS13B, TMPRSS5, RSBN1, DCAF17, LNP1, STOX2, ARRDC3, MAGIX, ABCC5, CNTRL, MPP7, RPL39, CSTPP1, ARHGEF5, C1orf105, CFAP298,
LSG1, TFAP2A, COMMD9, C8orf82, FKBP3, BRWD3, FUT4, CAPZA1, ANP32B, FBXO38, PANK3, TTC24, PCYT1A, GABPB2, SAAL1, DSTN, CTBP1, SLC25A16, INTS11, GPN1, LBR, CFAP70, RADX, NT5C3A, SENP7,
MICOS10, SFT2D3, KLHL3, ZSWIM8, DAXX, THUMPD3, ACTR6, DST, TRIM2, DIAPH3, PRMT7, REEP5, CFAP141, LAX1, CSNK1A1, ACTL6B, LONRF3, NME9, RCAN1, RSRC1, RWDD2B, SIX2, PAK6, TNS3, AAMDC,
LIG3, TIMM8A, MRPL9, SLC25A1, CWF19L1, VSIG10, HAUS5, VPS53, IDH3A, TPR, ZNF653, HTATSF1, LMNA, KIF3B, H2BC12, PNKD, GPN3, MAP1A, PRRC2B, CAMKMT, NBPF9, ABCC11, MINDY1, DNM1L, MRPL45,
REXO4, PHF8, KIF23, ZBED8, KLHDC3, KIFAP3, PCNX4, PTMA, IVD, CHD1, NIP7, NPNT, AGPAT3, HSPA8, TMEM191C, TCTN2, TRMT10C, SLC49A4, MCUR1, C7orf57, CHCHD5, LTV1, MCCC1, CAMK1D, PCBP1,
METTL2B, SNX1, EMB, TBPL1, MRPS12, TMEM43, ATPSCKMT, ELP2, CNOT8, CRNKL1, CFAP119, FBXW7, MDFI, VAC14, TXN2, SSBP3, PRPF38B, SEPTIN5, L3HYPDH, SYF2, RAB11B, ZNF420, SMAD4, TATDN2, SLC2A11,
ISG20L2, ANGPTL4, CCNH, SGSM2, DUSP10, SND1, UMAD1, WDR35, HS2ST1, ZNF709, CDKAL1, TBC1D2, AVPI1, COPB2, MRPL1, SLC25A14, CERS6, ZNF619, DERL2, ERBB3, RBM5, ATL2, HIBADH, TTI2, TRNT1,
ATP6V1A, AQR, SELENOK, ACTR3C, TBP, NAA40, MFSD8, CLPTM1, GBA2, ASL, NQO2, CDK17, ZNF713, CCDC9, NEURL1, DNAH3, KAT6B, RHBDD1, KIF2C, RD3, GDE1, TMEM179B, SAP30L, CDS2, CPNE3,
RBM28, EIF2S1, DYNLT2, FRMD5, AURKB, RALBP1, CHCHD1, ARL5A, TAF3, KLHL22, YBX3, COX5A, GNA12, ZNF548, MRPL24, PGAP3, CSRP2, PAICS, MIA2, SOX6, UQCC4, ZNF263, OSCP1, GFI1B, HMBS,
E2F8, ZNF248, CGRRF1, PIGO, FSAF1, SLC15A4, TOP2A, GTPBP4, MOB1A, PSMG3, CUL5, SRCAP, TCP11L2, ARID1A, PPIH, U2AF2, CMC2, GALNT2, NHEJ1, PGR, TMEM59, LPCAT3, TRMT11, RPS25, DHRS2,
HERPUD2, P2RY2, CRHBP, CD70, RRAGA, DCP1B, BFSP1, THOC6, ZCWPW2, GPATCH3, WDR45B, TASP1, NPHP1, GSTZ1, GLMN, CYB5R1, H2AZ1, MTRF1, HYCC2, DBR1, DYNLRB1, MIEF2, CWC27, BCOR, RANBP1,
WASHC4, ADGRB1, HLA-DMB, NOG, GNB1L, KRT23, RAB2B, ATM, TRAPPC2B, TNRC6A, RBBP8, STOX1, MOB3A, SP1, ZNF384, PRR18, EEF2KMT, NUP205, ZNF793, PHF19, PTGER4, DHRS3, GEMIN8, CCDC97, SLC35C1,
GCHFR, INPP5K, BUD23, ALKBH8, CDC37L1, MTARC2, ZNF41, C22orf39, PRKAR1B, SOAT1, NUMB, ABCB7, PAWR, MTHFD2L, ZNF207, FHL1, CTPS2, RAB11FIP1, TOP2B, TLE4, NKIRAS2, ZSWIM9, ZNF2, METTL23, PLEKHM1,
ARSJ, OSBPL7, FNDC3A, ABR, MRPL39, RDH10, ZNF280C, AKT1S1, GSE1, HACL1, TMEM121, PHAF1, ZSCAN25, CCDC181, ADGRD1, NUTM1, CD320, LPXN, PWWP2A, MYG1, BTBD6, RIN2, BRD1, PRRC1, CCNO,
NONO, CYP19A1, OXA1L, METAP1D, RNF112, ARPC2, PCDHGC4, TMEM65, BTAF1, CPS1, TSC22D1, ALDH7A1, ADAMTS3, AIRIM, WNK2, PGLS, SULF2, ZNF385C, SCAMP3, ODAD3, WIPI2, CEP44, CCN3, MDH1, MAF1,
TMEM102, DCAF7, NUP98, TJP1, NUCLEOLIN, OR2F1, CRACDL, PLXNB1, DNTTIP1, POLR2M, C1orf226, NELFE, MTRR, SMIM13, PEX16, SF3B5, SLC23A2, RNF207, TMEM62, RIMOC1, TPP2, NDUFA3, GET1, STOML2, DNAAF19,
CBR4, BMP2K, ARMC2, TNFRSF10A, TCFL5, MPLKIP, TBC1D7, JUND, PANO1, NICN1, TMCO6, PMEL, PXYLP1, ZFYVE27, GADD45GIP1, TXLNB, ZMYM2, MED31, CHD2, IRS2, ZC4H2, RSRP1, XRRA1, CUEDC1, ZNF81,
B9D2, RFC2, TUB, ARMC1, MCC, EFNA3, SDF2L1, WDR1, VPS33B, KLHL23, UBE2V2, SP4, KBTBD4, ZWINT, AP2A1, SUGCT, SLC35A3, ANAPC2, PEX19, FAM204A, CLRN3, CCDC186, CREB5, LMTK3, ZNF514,
CFAP95, KIAA1671, CFAP43, RIN3, RPS23, TSPYL2, JSRP1, HDAC5, GDF11, GRIN3B, CHUK, MAP3K5, ETFA, C12orf60, CCDC148, PLEKHH3, DNAJB11, MAP3K10, CMBL, SERPINH1, ZNF740, NRXN2, ZFTRAF1, STAT2, PLEKHO2,
RBM12B, SIL1, PBX3, CDR2, SIX3, TTLL3, SNU13, TTLL6, AGPAT5, SCML1, RALB, UBL5, CDKL2, DBI, TPRG1, VPS35L, MATR3, HSPA4L, DUS1L, LRPAP1, KMT5A, ELL2, RNF14, PTPRA, CIBAR1,
ZNF24, ITPK1, EME1, ZP2, DCUN1D3, RPP14, PTCH2, UBXN11, TIGD6, ZNF587B, ATXN2L, KCTD3, AFF1, TRIM39, NRL, ITPKC, TRAPPC2, EPB41L4B, GIT1, CTNND2, APOO, CREB3, CENPBD1P, TSPAN1, FBXW9,
TROAP, PPP4R3A, KDM5C, POU3F2, SPRYD3, TIMM8B, RAB10, ALDH5A1, SEPSECS, ABCD3, CSRNP2, SCAMP2, PARG, CD164, HIRA, AP2B1, PDZD8, FARSA, RPL7, SOCS7, KNTC1, EDF1, APOBEC4, PPP1R12A, HRAS,
COPS3, CCDC150, AK7, PLEC, SYN2, STOML1, SMC1B, CASD1, CELSR2, TRAIP, NEK4, SPATA24, PIGP, SERINC4, SP100, POMT2, TBC1D10B, BRD2, BSN, BIRC7, CNGA4, STXBP1, DPF1, GNB2, GNG2,
ZNF474, PRCP, PPT1, TYW1B, EIF1AD, DERL3, ELMOD1, EEPD1, BTBD8, FAM117A, TEX52, COQ7, SIX5, SAV1, SPTBN4, MRTFA, PSMD13, ERCC2, NDUFAB1, MLLT1, ZC3H6, EPHB2, ARG2, CCDC157, ZNF668,
CNOT6L, CCDC66, SERGEF, UBE2O, TMEM256-PLSCR3, CEACAM21, DTX3, PML, IDH3G, DNASE2, ZNF253, IFT46, DPY19L2, ADIPOR2, CRY2, LMBRD2, JAML, SEPTIN9, PMAIP1, IMMP1L, SCARB1, ELF1, RFESD, LCMT1, PABIR2,
DPEP2NB, FAM24B, USP28, CYP4F12, SAFB2, MAVS, CCDC74A, CAPS2, HS1BP3, EFNB1, PHC2, ESYT1, RAB7A, ZFP37, ERVK3-1, MS4A18, DAD1, PAQR7, AGTPBP1, MTRES1, MON1A, TGOLN2, NMD3, RGPD2, FANCD2,
RAD51, HSPA14, C6orf118, NAMPT, RTN2, GK, LIPE, SLC5A1, PTPRB, ANKRD34A, BET1L, CFAP68, NDUFB1, CEMIP, SDHAF1, POU6F1, ZNF414, UQCR11, PITHD1, ALAD, POLR2G, ACTG1, LCN15, SUMO1, STYXL1,
YTHDF2, ABCD2, INTS4, AREL1, COQ4, HNRNPR, DNAJC24, ALOXE3, TOMM6, DTYMK, SAXO2, NDUFS3, RBMX, DCTPP1, HCFC1, TDRP, FEM1B, SSH2, ARHGAP27, LRCH3, ACO2, C18orf21, RAMAC, FBXO28, CCNY,
ERGIC2, MAFK, UBE2V1, LIN54, KAT6A, KDM2A, FAIM, STARD6, FAM110C, RNF5, CD82, YWHAE, ERAP2, PSCA, SLC39A9, OGA, COMT, EPCAM, SEMA6C, NKAPD1, SPG7, NARS1, SLC9B1, PEX2, SMAD5,
SLC35E1, UBOX5, PHF14, TAP2, HIF1AN, RPA3, TTC3, RNASEH2B, AP3S2, UBE2G1, ADAM32, ETV1, SMARCA4, TGFBR3L, APOBEC3C, EPN1, MRPL37, FIS1, NUBP2, CFAP69, RITA1, DNER, METTL1, PDXDC1, TNPO1,
RNF126, PPOX, TRAPPC12, TMEM237, EFTUD2, PIAS4, MRPL47, SLC6A12, TMEM167A, APC, ABCC8, SHROOM3, C1QTNF6, FOXH1, HNRNPC, MGAT2, SPATA33, FAM133B, MED1, SHLD3, CCDC74B, ZNF684, NAA38, SNRPF, STAT6,
ALG11, MRPL27, PREB, ADAM11, KLHDC4, HMG20A, TYW1, CENPM, SPOP, SET, TLCD1, PIK3IP1, RFK, DUS3L, MSH5, NDUFAF1, TMED4, ZNF391, FADS3, TAS2R14, TGFB1I1, SIAE, RNFT2, ME3, RBBP5,
PSMB3, NUDCD1, ANKRD26, UFM1, SLC44A2, NLK, R3HDM4, CREBL2, SETD9, IDH2, URB1, SAMM50, FOXJ1, DSTYK, THAP2, LSM11, DNTTIP2, MFN1, MAPK10, PRSS8, DCBLD2, PRKAR2B, FAM234A, RSRC2, HEXIM1,
PPA2, TPMT, TMEM161A, CMTM8, CENPU, SHQ1, CCDC78, PPP1R3F, MRFAP1L1, HMGN2, PIH1D2, TMEM134, CTXN1, RAI14, KCNK16, EPB42, RCBTB1, VMA22, THADA, PDE8B, EED, RAPGEF6, SDHA, ABRACL, RNF145,
CRTC1, RTKN, MCTP2, SCLT1, BAZ2B, KLHL20, UACA, MYB, SURF2, ZNF646, PWWP2B, DGKH, PSMB6, OPA1, ENTPD7, SYDE2, C22orf46P, ZNF74, PDP1, LIMS1, USP48, SKIC2, C16orf95, ITPR1, PAPOLA,
PATL2, RAB13, FLVCR1, TMEM35B, MEAK7, MEX3C, HPCAL1, PBK, HP1BP3, UBE2U, SMC4, NDUFA2, EEF1AKMT4-ECE2, ACOX1, P4HB, ATP5PF, DAW1, RPS19, ATP13A1, ALKBH4, REEP2, MAGT1, XRCC3, RRP15, ZNF23,
PRUNE1, CFAP300, RAD23A, EDDM13, ZNF614, WARS1, C19orf53, MTERF2, EREG, SMIM14, DDX31, COX10, OSBPL1A, BRD3OS, FRG1, NUP214, PPFIA1, WDR31, PPP1R12B, DEXI, YME1L1, HAGHL, KLK8, DHX33, FUT2,
PSMD7, SECISBP2L, ZNF501, MAP3K9, UQCRC2, RC3H2, RUSC1, ASB4, THBS3, PSMD5, PMS1, TRIM24, SIK3, LRWD1, MORN5, ISG15, NCALD, TLL2, LRBA, RIDA, WDR62, NAT14, GMPPA, FBXO46, RPS18,
GPA33, ATP5IF1, OTUB2, ZNF782, STX7, DDIT4, TLDC2, ICE2, TARS1, CFAP126, NDRG4, RNF212, MAP4K3, HSPA2, ZNF670, EZH1, PNMA6E, CCZ1B, RAB36, ZSWIM2, SAMD4B, DDX52, GALC, PDE6D, COMMD1,
GOLPH3, POLI, SLC66A1, ELOF1, SERF2, SMC1A, TLR6, RPGRIP1L, UHRF1, IQCH, SLC25A25, JTB, TACC2, BOD1L1, PIP4P1, MYO10, BPTF, EFCAB10, MCMBP, LCTL, TAF9B, SLC25A37, HARS2, SNX21, ZNF443,
EIF2AK4, NOP56, FLYWCH1, TPM1, TMTC3, RPL7L1, EMILIN2, DBT, ERV3-1, ELOVL4, HCFC1R1, POLR3B, IFT172, ZNF581, GPATCH2, TIPRL, ATP5MG, CYP4F11, H6PD, URI1, GDAP1, VPS37A, ATXN7L3B, USF1, CLU,
PNMA8C, PAPSS1, RNF115, STARD10, PITPNA, CINP, THBS4, RC3H1, GCK, AKAP6, C6orf163, SUCLG1, HSBP1, MDGA1, SEMA3C, LGMN, STK35, LRIG1, SFN, FAM20B, ZP1, EHD1, CCDC77, TRAPPC11, SLC25A6,
NARF, PLA2G6, EMP3, SLC9D1, ACTR2, BUB1B, RAD52, SHKBP1, ZNF669, ARF3, EPS8L1, MSI1, RAE1, ATRX, AP1S3, PLAC8, FDXACB1, PC, MSX2, F11R, RFTN1, NGLY1, SERTAD3, CDK18, DAPP1,
SLC25A53, NOXA1, MSTO1, OSGEP, ZNF570, SLC38A6, CCAR1, ZNF324B, MRPL21, PLCD1, EIF2B4, TTI1, ARHGAP19, TUBA4A, PCYT1B, KLF16, KLHL7, MAP3K7, NAB1, KLHL24, ZNF286A, RBL2, FER, IRX3, CEBPG,
ARHGAP4, PLAC1, TIMM10, MIR9-1HG, UPK3BL1, ZNF214, TCERG1, RPS19BP1, EML5, NLGN2, CEACAM19, CFAP298-TCP10L, NRAS, LYAR, ZNF524, MEA1, EPG5, DYNC2I2, UBE2A, UBXN6, PHF12, ZBTB35, SLC12A8, DDOST, PTRH2,
ERCC5, GOT1, ZNF784, UBASH3B, SREK1, POU2F1, HSPA1L, THEM4, AFTPH, RPL13A, ZNF736, UPF3A, SEL1L2, CHCHD4, GYS1, CHURC1-FNTB, PAK4, ZNF140, SAT2, ATP5MC2, MYT1L, PPP2R2D, TMEM18, VAMP7, GLRX,
ZNF862, MPV17, BAIAP3, KLRG1, CEP128, AP3S1, HIGD1A, APC2, SMIM36, NFIX, GPR137, NUDT3, C3orf38, RUFY1, NOX5, AP1S1, TZMP1, DMAC2, TRAPPC3, FRA10AC1, TRPC6, S100A10, FOXO4, PARS2, SNX17,
IL4R, CCT5, RNASEK-C17orf49, BRD3, POC1A, GFPT1, TRAP1, SPRY1, NOP10, ARL6IP6, UEVLD, UNC79, DNAAF5, ZNF584, PKP3, PACSIN1, VWA8, ARL13B, YPEL5, SLC39A11, PICK1, COQ8A, DMXL1, GIPC2, TMEM9,
ISCA2, VWA3A, NCKAP5L, SRP19, RIBC2, EFCAB6, STIM1, TMEM233, SCO1, SLBP, RCCD1, TSSC4, PEBP4, CEP164, PCLAF, OFD1, TSPOAP1, RPS8, MEAF6, TLR1, KIAA0232, GRB7, GTF2H1, LRP4, KPNA3,
THAP1, PTPDC1, SUMF1, ABCC10, CNTD1, BPNT2, RPA2, AMZ2, SSTR5, TCIRG1, LDLRAD2, ADK, RPL11, CASZ1, SEC24D, CIT, AMPD3, HNF4A, NOB1, APOL1, AQP10, C16orf46, KCNK1, FAM168B, SORBS3,
DCUN1D4, TMEM184A, ADIRF, MEGF6, FFAR4, MAL2, RPL31, SHCBP1L, IPPK, PSMD2, HPCAL4, IP6K2, FKBP2, MYO7A, SBK1, ASIC3, LHX9, ANKRD11, CABYR, TRGJP2, ZNF799, TEKT4, GLCE, DDX54, ANKRD44,
KANK1, IVNS1ABP, SLC25A19, FGF9, C14orf93, DDX46, EIF2A, TRPM7, VPS26B, GINS3, ZNF276, HOATZ, CBX7, LMAN2L, TPX2, IFT140, RIMKLB, VMA12, ZSCAN18, DIPK1B, ACSM1, NECTIN2, CIP2A, HOXA11, TAF8,
FKBP14, CCDC50, LZTFL1, SDHAF3, ALG2, KDM6B, ZNF461, C16orf96, NINJ2, NETO2, PSME3IP1, WWP2, PROCR, LRP6, UNKL, CRLS1, NDUFA8, ZNF586, ZNF394, EML6, RABEPK, MPP2, CCDC107, SBNO1, ZNF431,
ZNF654, CCNC, LACC1, TBCCD1, RAD1, C2orf42, TTC16, ZRSR2, NOAZFP, TLCD3B, PEX39, DRC2, RAB5A, NAA10, TNRC6B, DOHH, PHLDB1, PEX11A, CCDC71, RANBP10, BBS4, CHMP4B, MST1, CDC20, MIF4GD,
DZIP1L, SLC35D1, PEX7, SERPINB6, GAREM1, PRKACB, DMTN, REXO2, GATC, DNAAF11, LY75, RGS16, PDS5B, WAC, RBM10, AQP8, TOMM22, PSMD14, ANKUB1, ZSWIM4, NDUFB7, MRPL42, ELAVL1, CAMK2D, TRMT13,
TMCC2, POLD4, SERPINI1, RFX2, PSMC3IP, WDR90, SPMIP11, MEF2D, IFTAP, RPS6KA5, TRIM37, ENO4, GPR135, CTDSP2, PPWD1, CFAP36, RTEL1, COX15, RPS16, IL17RD, CHD3, PRP4K, VEZT, FKRP, FBXL18,
MID1IP1, UFC1, EXOSC10, ITGB3BP, BICRA, QPCTL, JMJD1C, PTCD1, PLA2G2E, CPD, RPGR, TXNDC17, RUMY1, SSBP1, CYP20A1, ZC3H15, DLGAP5, SETD6, ZNF564, FAM120AOS, CCDC43, TPRG1L, NFKBIA, TMEM63C, OXNAD1,
DNAI2, RPL23A, CHMP2A, DGAT1, SLC12A6, BATF3, ABHD5, HOXC5, PEX5L, SMIM29, ZNF526, C5orf24, FCHO1, KRIT1, NAA25, IFRD1, C17orf75, LDB1, CFAP299, EIF5A, FITM2, CDK16, CHMP7, C1orf53, LHPP,
ATP6AP1, HUWE1, QTRT1, SCYL1, ZNF875, FPGS, RPS6KA2, ST18, FRAT1, COX5B, SNORC, ERC1, COX7A2L, RAP1B, TMEM265, PNRC2, GLUD1, NIT1, GPATCH11, CSNK1D, JAKMIP2, VTN, ST6GALNAC3, POLR1F, DMKN,
RASSF1, NOL10, PROSER3, IQSEC1, SNTN, CIB1, KLF2, CLK3, ZIC1, CLSPN, TSPAN31, STK36, GPHN, CCDC110, LRRC40, AP1AR, MEIOC, ASB3, PCCA, ATG10, PRIM1, RHBDD3, GALE, ZBED11, NDUFA12,
SINHCAF, TRMT112, ERN2, AMT, DHDH, NENF, ELK3, HTRA2, KPNA4, PCGF3, RBFOX1, PCID2, MBOAT4, UBN2, SMARCC1, H2BC18, ATAD3B, DESI1, COMMD3, SIKE1, H2BC17, PHKA1, MLH1, SPHK2, HGH1,
CNTROB, ROCK2, SIVA1, SPAST, KNCN, MRPS17, DNAH1, STXBP4, ZNF473, ABCA1, MPC1, PTER, RTN3, DGUOK, RHOA, ANKIB1, SMAD2, NHERF2, ABCB8, MIA3, YIPF1, SPATS2L, UBE2F-SCLY, SMPD3, DDR1,
GOT1L1, FEV, PNKP, MADD, TRIQK, PABPC1, DKK1, MCM3AP, CYB5D2, TM2D1, TMEM214, NOCT, CAMSAP1, PDPK1, NIFK, CLMP, NSUN5, TMTC2, CDC26, TPK1, CDCA3, POLR2B, FBH1, RIN1, NECAP1,
TMEM169, RPL27A, SEC24C, ZNF398, PTCD2, TBC1D12, SCAPER, ATF7, HLA-DMA, CRY1, ENOX2, MAP7D1, TRMT61B, CDC25C, CLTA, DECR2, DSE, SLC3A2, FAM114A2, SNRPD1, CYBA, PFN2, HNRNPH2, ELAPOR1, PLCXD2,
OGG1, EIF4A1, KLF6, KIF3A, MLEC, BEX3, SIN3A, TECPR2, SYBU, PAXBP1, MISP, LSM7, MRPS21, MMAA, UBL7, ABHD6, DEGS1, DAPK3, CDKN2A, HOXB3, OTUD3, RGL1, TMEM14B, SPATA13, DNAJC2,
FEZ1, ZNF410, IRGC, EPB41L2, LRRC43, NCR3LG1, REPS1, GBF1, DNA2, DEMA1, DNAJC5, H2AJ, PRELID3A, TEFM, PSMG1, PTP4A2, HSPA1A, BTBD3, DNAL4, DIO1, ADISSP, NDUFAF7, MAPKAP1, NSUN6, SMAP2,
ZNF20, C9orf78, TCF12, MRPL41, RBM34, E4F1, FAM107A, INTS13, STPG1, RPS10, IZUMO1, SH3BP5L, ZBTB40, PLEKHA8, CYP46A1, POLR2F, NAE1, TMA7, SBSN, TCP11, LIMA1, PDE7B, ZNF599, RHOC, MNT,
BCAT1, IKBKG, VDAC2, AGO1, GRB2, ARHGAP18, FAM161A, PHACTR4, FAN1, POC1B, WRNIP1, H3C1, TMEM130, TRMT10A, ERG28, RNF169, TRIM17, FASTK, UBA2, ITGB5, SLC27A4, UBR7, CCNA1, SDAD1, AMN1,
EEFSEC, ILKAP, SDF2, SUGP2, ZFP36L1, THAP6, ALKBH6, ZNF174, PRELID2, POFUT2, ISG20, GABARAPL2, MAGOH, RAG1, CORO2A, AP3M2, KIF27, ULBP1, EPS8, ITGAV, SEC62, TBATA, AKAP17A, ACADSB, B3GALT5,
ULBP3, CGGBP1, PDCD11, PLK3, POM121, TMEM116, ARHGEF28, VLDLR, MTREX, FGF1, EIF3B, DLG2, ATG7, NACA, NOL7, PPFIA3, C8orf74, EIF4ENIF1, ETFBKMT, ARSK, KCTD14, EXO1, OAZ3, EFNA4, ICAM1,
KCNK18, DXO, TRIM4, TAOK2, RSPH3, MUC13, HDGF, PLCB3, EPB41L4A, TRAPPC6B, SSBP4, SF3B2, ERI3, CAP1, EIF4G2, PRCC, KCTD20, GATD3B, SRP14, BMP8B, ILF3, RLIM, ABCE1, PSMF1, RANBP2,
ACAP1, MCAT, PARVG, PKLR, CBFA2T2, MAP9, FAM111B, CCT2, WDR3, DTWD1, PRPF31, TTLL10, CHD6, SIRAL1, SERINC3, B3GNT2, DZIP1, CACUL1, MORF4L1, PATL1, HSD17B11, PRKCI, PDCD2, EBNA1BP2, RFC5,
NAGK, ITGA3, CHMP2B, WDR48, EDEM3, RAB30, MICAL3, OTUD4, APOLD1, CLCN6, NRDE2, GTPBP3, TFPT, DTL, ZNF674, ENOX1, TMEM69, HEPHL1, PRORP, RFLNA, FPGT, CTCF, TMEM216, HS3ST3B1, PTK6
